corneal endothelial dystrophy
Caenorhabditis elegans, Alliance of Genome Resources disease annotations

A corneal dystrophy that affects the corneal endothelium and/or the descemet membrane.

Identifier: DOID:0060443
Synonyms: dystrophy of corneal endothelium; endothelial dystrophy
Parent terms: is a corneal dystrophy
Child terms with annotated genes: congenital hereditary endothelial dystrophy of cornea (2); Fuchs' endothelial dystrophy (7)
Evidence codes: IEA electronic annotation

Associated genes (1):
- prdx-3 (putative peroxiredoxin prdx-3): implicated via orthology, IEA based on PRDX3 (Hsa)

Further genes annotated to more specific terms (7):
- F27C1.11 (Doublecortin domain-containing protein)
- cki-2 (Cyclin-dependent kinase inhibitor domain-containing protein)
- abts-3 (Bicarbonate transporter-like transmembrane domain-containing protein)
- zag-1 (Zinc finger E-box-binding homeobox protein zag-1)
- ccpp-1 (Cytosolic carboxypeptidase 1)
- hlh-2 (Helix-loop-helix protein hlh-2)
- abts-2 (Bicarbonate transporter-like transmembrane domain-containing protein)
